branched-chain amino acid catabolic process (GO:0009083)
Caenorhabditis elegans, WormEnrichr library GO Biological Process GeneRIF Predicted zscore

Set type: genes predicted for the term from their co-expression with genes already linked to it

Genes (200):
acl-12 acs-17 acs-22 adah-1 alh-3 anmt-3 asp-4 atgp-1 B0302.5 best-14 best-3 brp-1 C01B10.11 C01B10.3 C05C12.4 C08F11.13 C14B9.2 C18E9.9 C25E10.8 C27H5.2 C32F10.4 C39E9.8 C44H9.5 C49A9.6 C53C11.5
cbp-3 ccg-1 ceeh-1 ceeh-2 cest-25 cest-26 cest-4 clec-146 clp-4 cpz-2 cri-2 crim-1 ctl-2 ctsa-1.1 cup-16 cyc-2.1 cyp-13A5 cyp-32A1 cyp-33C7 cyp-34A9 cytb-5.2 D2030.2 dct-6 dhs-28 dhs-3
dpy-31 E04F6.8 egl-44 endu-1 ets-4 ets-9 exc-13 exc-5 F07H5.5 F08B12.4 F13D11.4 F21A3.11 F25E5.8 F26A3.4 F27D9.7 F32B5.6 F37C4.5 F37H8.5 F40A3.2 F40B5.2 F41C3.2 F42G2.2 F45D3.4 F46G10.2 F46H5.7
F47B8.2 F47E1.2 F48D6.4 F54D1.6 F54D5.3 F56D5.6 faah-2 fat-4 fat-6 ftn-1 gcp-2.1 gid-2 gly-6 gob-1 gpd-3 hacl-1 hex-1 hir-1 hmit-1.3 ikb-1 inx-15 inx-16 ipla-7 jun-1 K02D10.1
K03A11.5 K04A8.1 K09G1.1 klo-1 kpc-1 lact-2 lbp-2 lec-5 lfe-2 lgmn-1 lro-1 M01H9.3 M28.10 mfsc-1 mlt-3 mmad-1 mrp-1 nadk-1 natc-2 nceh-1 ncr-1 nekl-2 nhr-130 nhr-137 nhx-4
nrfl-1 oac-46 pamn-1 pan-1 PDB1.1 pept-3 phy-2 pmp-2 pmp-4 pqn-24 prx-13 ptr-22 ptr-8 qdpr-1 R07E3.1 R09F10.1 R11F4.1 ras-2 rsf-1 rskn-2 sek-4 sir-2.2 sma-10 spp-10 spp-15
srlf-7 str-176 swt-1 syx-2 T01E8.1 T02C5.1 T04B8.5 T08B1.4 T19B10.2 T19D12.6 T22B7.7 T27F6.8 tag-123 tag-196 tdo-2 tep-1 test-1 tmbi-4 tps-1 tps-2 ttr-16 ttr-2 ttr-24 ttr-25 ttr-41
ttr-46 ttr-5 ttr-51 ule-1 unk-1 vem-1 vhp-1 W01F3.2 Y32F6B.1 Y42G9A.3 Y53H1B.2 Y55B1BL.1 Y57G11C.31 Y57G11C.40 Y69H2.3 Y70G10A.3 Y73B6BL.44 ZC443.3 zipt-2.1 ZK1055.6 ZK1240.3 ZK1290.13 ZK1290.5 ZK550.6 zmp-4
